Transcription factor: Nipbl (NIPBL cohesin loading factor)
Organism: Mus musculus
Source: TFLink, small- and large-scale evidence (part 4 of 4)

Targets, continued:
Lpcat1, Rnf113a1, Cpne9, Gpatch4, Syt7, Tstd3, Ppcdc, Srp9, F8, Far2, Zfp180, Slc35b4, Mettl23, Fbxo4, Prpf38b, Brd4, Cat, Wdr93, Taar2, Sulf2, Tmem181a, Mcm3ap, Ccdc22, Cyb5r4, Atp11b,
Rbm24, Elmod2, Gmppa, Pak4, Tmtc1, Upk2, Nod2, Rfx5, Alkbh2, Pdhx, Gramd2b, Enpp1, Unc13b, Shq1, Rsph1, Vopp1, Pias3, Hnrnpu, Gm9903, Fmnl2, Gm20503, Pcdh17, Zfp715, Cox7a2l, Ythdf3,
Stt3a, Sdha, Spcs2, Gap43, Sfmbt1, Mvp, Itga7, Dlg2, Sptan1, Dcbld2, Rps26, Exoc2, Clec12a, Sdc4, Rfxap, Khnyn, Mei4, Irgq, Zswim1, Kbtbd12, Cdkn2b, Minar1, Gtf2h2, Dpp6, Snx22,
Ndufb10, Ube2e1, Nudt9, Champ1, Adap2, Mvb12b, Papola, Osbpl11, Tifa, Sh3gl3, Ttc28, Spag16, Usp46, Prr18, Pik3c2b, Rogdi, Mgat1, Chac2, Cyp2d22, Vps39, Styk1, Irak4, Paqr4, Pard6a, Aldh2,
Dxo, Trabd, Ing4, Pcif1, Phykpl, Zbtb33, Sgsm3, Pip5kl1, Daam1, Dipk1c, Hspg2, Bbc3, Trafd1, Mtmr4, Ccr5, Gm12185, Slc31a1, Wee1, Ube2d1, Dexi, Drg1, Pltp, Prrx1, Plekhm3, Sar1a,
Gm4791, Ahi1, Irf2, Zfp810, Lrrc9, Ddx56, Svil, Bcl7b, Scamp2, Mre11a, Rbm8a, Ppp6r3, Sh3bp5l, Colec12, Iglj2, Nufip2, Eif4e2, Esco1, Mrpl51, Ptprr, Pih1d1, Plcb1, Usp45, Pcyox1, Nrcam,
Liph, Rpl11, Nfu1, Arid3b, Nicn1, Ap4s1, Fasn, Tom1, Alox12, Cep135, Nek11, Rps10, Nqo2, Msx3, Prpf4, Huwe1, Slc4a7, Gpr75, Iglj3p, Sema6d, Gtpbp8, Gpc4, Fam167b, Doc2b, Cryzl2,
Tmtc4, Gnb1l, Timm21, Slc25a25, App, Samd15, Mybpc2, Pgls, Lysmd2, Atpaf1, Gamt, Hagh, Oard1, Tnip1, Zfp143, Rgs2, Tmem232, Nab2, Tmem50b, Rnf220, Ankrd12, Rmc1, Pdgfra, Bcl2l1, Fam13b,
Tbccd1, Fam120b, Ckap2, Arcn1, Necap2, Yae1d1, Erbb3, Rnf141, Pitpnm2, Trim41, Ccar1, Stag3, Exph5, Slfn9, Luzp1, Fah, Urgcp, Jagn1, Crk, Lamtor4, Rnf216, Rpl27a, Ak2, Tab2, Nthl1,
Cystm1, Tmbim4, Park7, Fbl, Rnf139, Cbx7, Sike1, Bcas1, Nlrp4a, Bmp8a, Pdcl, Mrpl12, Arsa, Pitx3, Asb2, Noc4l, Rrad, Grpel1, Eif4ebp1, Tfb1m, Bhmt, Ackr3, Eif4e1b, Sox7, Npr1,
Pnpt1, Ubqln1, Afdn, Hpca, Fbxo9, Tmem67, Zfp68, Tubb2a, Dym, Nacc1, Ttc3, Rfx7, Cfap53, Tmem263, Ppp1r3f, Atp6v1g1, Mall, Pecam1, Gm21981, Wnt6, Rac3, Fundc2, Timd2, Ncoa6, Rnase4,
Zfp771, Zfp988, Ogfod1, Gpc5, Sh2b2, Thap7, Lpcat2, Zfp36, Lin28b, Sirt4, Hsph1, Tmx2, Ccdc32, Rgs1, Timm8a1, Actb, Zfp169, Zfp952, C8g, Trav14-1, Bud31, Cdk5r2, Ncapg, Adora2b, Rhbdl1,
Hnrnpm, Pcf11, Pkn3, Neurl3, Mrnip, Atp7b, Slc39a4, Eef1e1, Lin52, Zbtb42, Ppp6c, Ptpn3, Igkv14-111, Rabl6, Mrps34, Sigmar1, Ccdc180, Lipc, Cnep1r1, Rag1, Zfp207, Trgv1, Elovl3, Hsd17b11, Ttyh3,
Bcl6, Taf4b, Tars3, Btbd9, Sp140, Stx11, Sphk1, Prorp, Cptp, Aurkb, Frg1, Borcs5, Itpkc, Aak1, Ube2n, Cdc25b, Selenot, Ascc3, Misp3, Fbxw10, Snx32, Cask, Cimap2, Jak2, Otud3,
Ptpn6, Calcr, Cntnap5c, Anp32b, Abt1, Pir, Ehbp1l1, Lrrc51, Hs3st1, Ntpcr, Tmem91, Mtmr1, Actr10, Pigx, Paip1, Carmil3, Smg7, Hpn, Trappc2l, D16Ertd472e, Tatdn3, Uchl3, Gbe1, Derpc, B4galt3,
Mbtps1, Ccdc122, Qsox1, Zfp94, Slc39a13, Emid1, Foxp1, Ostf1, Depdc5, Olfr13, Gid8, Pogz, Las1l, Bltp3b, Incenp, Frg2f1, Med12l, Zfp808, Atg3, Dux, Mctp2, Pou5f1, Ccdc93, Kcnn2, Ppp1r7,
Ccdc134, Gm8113, Zswim2, Zfp580, Cfap210, Sidt1, Foxred1, Phactr2, Npas1, Zkscan6, Ppp6r1, Gm29609, Timm13, Fmn1, Atp12a, Gps2, Klhl17, Rnf121, Nfia, Tmem163, Vasn, Akap13, Mfsd2a, Rell1, Coq9,
Recql5, Elf4, Irf2bpl, Diaph3, 4930550C14Rik, Cecr2, Ifi209, Txnrd1, Pofut2, Tjap1, Ankrd46, Rsph4a, 1700001O22Rik, Stk25, Styxl1, Ak7, Ahctf1, Il17f, Espn, Spaca9, Calr4, Tysnd1, Clstn2, Prkx, Gm29427,
Gm9978, Cog8, Dhx36, Cinp, Ccs, Rab6b, Itch, Cpne5, Rab11fip2, Iapp, 1110004F10Rik, Cdc42se2, Upf3b, Ccr1, Nkx2-2, Dnajb6, Abcb10, Plpp5, Hspa14, Ptgfrn, Cep131, Tfb2m, Zfp1007, Pkp1, D5Ertd579e,
Kdelr1, Alcam, Pcdhgc4, Gid4, Elac1, Cd200r3, Nme5, Spdl1, Trmt11, Sprn, Ints7, Arhgap39, Ston1, Rpl36, Hspa12a, Ltbr, Atrx, Zmynd11, Nudt21, Gin1, Tmem185b, Amn1, Gata3, Arhgap9, Ybx3,
Ift80, Ptger4, Itgb7, Ppil1, Igkv12-44, Gm42957, Mthfd1l, Myt1l, Adgra2, Rerg, 4921504E06Rik, Hemk1, Atp5if1, Gnl1, Rbm5, Toe1, Zw10, Sectm1b, Ehmt2, Nol4l, Psmb9, Traip, Bbs9, Golga1, Cdk8,
Zfp879, Mapkapk3, Usp20, Pum1, Fbxl12, Hcls1, Pip4p1, Med19, Ifi204, Amz1, Rbm19, Cdc14b, Gpd2, Bcl9, Fcrl5, Trim52, Lhfpl7, Dpysl5, Large1, Usp33, Cnrip1, Cdk7, Rpn2, Dtl, Nup214,
Mcam, Msn, Rap2a, Foxp2, S100a13, Atf1, Tmem161a, Sh2b1, Tpd52l2, Slc3a2, Naa11, Spast, Klhl7, Zpbp, Barhl1, Marcks, Ddit4l, Rnf111, Slc35g1, Ap1s1, Tle4, Eaf1, Sash3, Rxfp2, Pate2,
Fbxo32, Reep2, Gm28036, Shroom2, Psmd1, Poll, Piwil2, Slc38a10, Nono, Sh3rf1, Tmem220, Tmem179, Sumf2, Abi2, Cab39l, Zfp971, Ang2, Nrm, Manba, Wrnip1, Trub1, Wars1, Knl1, 6820408C15Rik, Zfp326,
Washc1, Scn8a, Cebpzos, Tinf2, Prf1, Exosc9, Fbf1, Atp2c1, St6galnac3, Zfp949, Ndufaf1, Hepacam2, A930033H14Rik, Kcnab3, Vps28, Ndufaf6, Arhgap35, Lpar3, Snx14, Gal, Fstl3, Mrps18a, Marf1, Dzank1, Oasl1,
Crip2, Nol9, Polr3h, Erh, Ccdc126, Rpusd1, Rhpn1, Telo2, Spata32, Zfp933, Ppp2r3c, Rnpc3, Prc1, Ensa, Plcg2, Ints1, Bckdk, Adamtsl1, Gabpa, Slc9a3, Otulinl, Gorab, Pagr1a, Usp32, Dclre1c,
Stard13, Ms4a7, Rars1, M6pr, Cdk5r1, Phox2b, Cpsf2, Plaat3, Tsnaxip1, Gzf1, Gm10782, Klhdc1, Lrrfip2, Kcnj11, Rbm46, Abhd17c, Lrrc7, Vamp1, Sav1, Efnb1, Cpeb2, Kif7, Ftdc2, Mnmip1, Specc1,
Zfp119b, Slc25a44, Catip, Uba7, Kctd1, Smarcad1, Ppm1l, Tmem147, Frs3, Duoxa2, Igkv1-131, Tcof1, Cpne1, Rsrc2, Tmem165, Ankrd24, Tead3, Taok3, Eps15l1, Scmh1, Myl6b, Coprs, Eif4g1, Lamb3, Prdm1,
Nrbp1, Pmm1, Zmynd12, Utp25, Ifi27, Kremen1, Lamtor3, Shb, Zfp146, Mbd5, Bmp2k, Smg1, Arl6ip5, Ptrhd1, Rusc2, Smoc2, Sack1g, Lsm11, Katnal1, Igfbp4, Zfp759, Hdc, Ppp2r3a, Stard5, Pacsin2,
Tmem41b, Tbx15, Cnih4, Dph5, Tesk1, Gfod2, Gramd1a, Nrde2, Actrt3, Cfap20, Slf1, Ankib1, Rftn1, Armh3, Ift25, Cdkn2d, Grid2ip, Mtnap1, Sdhc, Plp2, Msi1, Slc1a4, Lingo3, Phf21b, Erc1,
B9d1, Smad6, Clk3, Plxdc1, Ubxn6, Adgre1, Rab33b, Dctpp1, Akap11, Macrod1, Mien1, Tlcd3a, Lcmt2, Lrwd1, Coxfa4l3, Senp7, Fam89a, Cyb5r1, Rnf135, Thumpd1, Arhgdib, Cdc42se1, Smim14, Sirt2, Tmem214,
Trbj1-2, Gtf2h1, Prkag1, Washc2, Ezr, Pard3, Enah, Gtf3c2, Slc8a2, Gm42791, Chst14, Gm26965, Narf, Cks1b, Cd69, Igsf11, Jak1, Gpx2, Akap1, Tmed8, Dus3l, Tox, Parp4, Epdr1, Glmp,
Zfp212, Pglyrp1, Erich1, Il13ra1, Cebpz, Exoc1, Mrpl22, Tpd52l1, Nae1, Pnp, Ifitm1, Smg8, Baz1b, Syap1, Nek4, Commd1b, Kcnip2, Slc30a5, Poc1b, Ankrd16, Ell3, Tmem164, Zbtb20, Psmc2, Clasp1,
Dars2, Eif4a1, Pcca, H2ac18, Mxd3, Plxdc2, Fbxw9, Rsph9, Dlgap3, Ubl3, Ubr2, Fktn, Rnf130, Cnot11, Zfp729a, Pola1, Il21r, Dcp1a, Sema5a, Smagp, Mier1, Zfp1003, Rab11fip5, Dennd2b, Camk2a,
Rbbp7, Lmf2, Kcnk2, Mettl21a, Atg9a, Gpbp1, B3galt5, Glb1l, Hmmr, Creb3l1, Lmod3, Oxr1, Srbd1, Nmbr, Slc7a9, Il10rb, Ap1s3, Lzts3, Actr1a, Paox, Psmd9, Morc2a, Ddb1, Relt, Senp1,
2610318N02Rik, Nipa2, Dleu7, Nipbl, Pemt, Avl9, Inka2, Atpaf2, Zfat, Parp12, Polr3f, Ubxn7, Gmpr2, Pbxip1, Pigo, Kif1b, Drg2, Gpkow, Iffo1, Cxcr3, Ulk4, Akr1c19, Osm, Igkv8-24, Ppargc1b,
Rpl30, Cstdc2, Hoxc12, Hcn3, Cd59a, B4galnt3, Flot1, Carnmt1, Tmem131, Crbn, Arl1, Timm10b, Ndufs1, Atp13a2, Prr23a3, Rybp, Maneal, Pkia, Hp1bp3, Sf3b2, Slc25a32, Tmem38b, Slc39a2, Igf2bp2, Casz1,
Csde1, Vwa1, Zcchc10, Arv1, Eif3k, Hdhd5, Ikzf3, Pdcd11, Chst3, H2ax, Chrac1, Dnah7a, Pcnp, Triap1, Grik4, Tgfb3, Sohlh2, Slc30a3, Zfp459, Coa6, Wtap, Surf1, Zfp558, Atl1, Ccdc170,
Zc3h10, Prkaa1, Rbm47, Matcap1, Dhx30, Pot1b, Arhgap12, Haus4, Rfk, Pias4, Svop, Ankrd17, Bak1, Stk32a, Mxi1, Pomp, Zkscan8, Lin9, C2cd3, Ptpre, Srp14, Phf11a, Jup, Cdc23, Lrrc25,
Oat, Fgfr1, Cwf19l2, Eps15, Nfkb1, Alkbh4, Cpne4, Fryl, Arpc2, Elovl1, Golga4, Lrrc73, Tmem270, Cryz, Phyhd1, Cimip3, Ttll13, Uso1, Ripk3, Tmem177, Rab3gap2, Kash5, Gopc, Trip6, Cib2,
Zfc3h1, Hs3st3b1, Dusp14, Twf1, Cacna1e, Guf1, Psme4, Ash1l, Rad51, Rnf17, Rnase6, Echdc2, Foxo6, Tmem53, Dnttip1, Adcy7, Cmah, Acss2, Zbtb44, Kif16b, Necab2, Nos2, Foxk2, Ankrd9, Brix1,
Meig1, Slc25a13, Crybg1, Rbmx, Lyrm2, Mpped2, Sin3b, Btaf1, Eif2ak1, Serpine2, Pdcd1, Inava, Notch4, Nrg2, Samd1, Cdk11b, Ndnf, Amdhd1, Scamp5, Ncam2, Bpgm, Usf3, Cdk5rap2, Dusp5, Pum3,
Nt5c2, Mrpl20, Map3k4, Itgb1, Myl12b, Slc23a4, Myo1c, Nedd8, Mettl15, Ndfip1, Gtf2h5, Zfp385a, Smarcc2, Ccdc74a, Ldlr, Eftud2, Kdm6a, Spo11, Ggnbp2, Nsd3, Ccn4, Zfp365, Cabin1, Trim56, Zdhhc20,
Atp6v1d, Klf13, Fam227a, Reck, Apol6, Abcb7, Rps27, Itga9, Cenpk, Tbp, Skic8, Ppara, Ppm1e, Ncaph2, Dusp3, Habp4, Eepd1, Zfp866, Cks2, Sla, Eddm13, Mindy2, Ttk, Pex26, Med21,
Hebp2, Serpini1, Tmed5, Sgk1, Ccdc83, Tnfsf14, Zc3h7a, Parg, Itgb8, Shmt1, Nudt19, B3gnt2, Slc23a2, Cdkal1, Cd84, Atpsckmt, Cntfr, Nt5dc1, Zkscan3, Lpar1, Dph6, Cmc2, Pik3cb, Rnf39, Igkv4-81,
Gm10717, Fbxl21, Bcl10, Baz1a, Rpl38, Ccr4, Cap1, Trpm4, Il18r1, Kifc5b, Zfp213, Cox18, Zfp185, Naa60, Pvr, Rfng, Kansl2, 9430015G10Rik, Exosc4, Ppp1r3b, Arrb1, Cetn3, Golgb1, Gprc5b, Ctxn1,
Npas2, Rnf40, Cisd3, Arhgap45, Tdrkh, Ddx19a, H2ac11, Rab5b, Zfp689, Rasl10b, Kctd2, Clic1, Slc39a7, Copa, Prkaca, Psmb8, Cox6b2, Gtpbp1, Hhla1, Nxpe3, Timm17b, Bap1, Tmem35b, H2-T10, Chid1,
Prpf19, Slc24a4, Snap91, Myo10, Wrap53, 4930544D05Rik, Srp19, Vegfc, Igkj5, Dph3, Il20ra, Prickle1, Arfgef2, Mybbp1a, Cct2, Smad4, Ggt6, Hcfc1r1, Tomm40, Mysm1, Chrna7, Rasal1, Pop7, Iqcc, Hint2,
Tmem132a, Slc27a2, Cc2d1a, Nup85, Aldh16a1, Cyp11a1, Hmgn1, Klhl6, Calm1, Fancc, Fam161b, Med4, Kras, Rpf2, Sec13, Snupn, Serbp1, Zfp523, Plscr2, Rps15a, Rbak, Vapb, Usp10, Cstb, Atad5,
Dusp8, Emc9, Nup43, Zc3hav1, Tox2, Anxa11, Asrgl1, Klhdc9, Enpep, Usp36, Mob2, Gtf3c1, Niban2, Nkiras2, Cd72, Zbtb35, Prpf38a, Cdc42bpb, Zpbp2, Fbxo43, Ppa1, Ism2, Nras, Rpl37, Adcy8,
Klf3, Zfp239, Rufy2, Ube2e3, Meak7, Gse1, Pih1d2, Gemin6, Ankle1, Wdr77, Septin9, Actn2, Atf5, Slc25a38, Lnpk, Lmo1, Or6b2b, Ptov1, Zkscan2, Mxd1, Prkab2, Cfap184, Fam53c, Mcm4, Cep44,
Usp16, Gzma, B3gnt7, Dgkd, Tm9sf3, Tlr4, Acsf2, Map3k7, Ifi27l2a, Kbtbd3, Adamts4, Ankfy1, Nemp1, Ehd2, Znhit6, Amot, Fam98c, Sp6, Gatad2a, Mrps30, Lnpep, Birc3, Tmem120a, Itga5, Synrg,
Itm2c, Fbxo31, Cep95, Rpl12, Bambi, Slc22a5, Sox1, Igkv1-132, Ifitm10, Bcan, Gm11116, Hbp1, Pcsk4, Zfp397, Ephx4, Maged2, Apbb3, Sec61a1, Cd52, Rassf5, Ubiad1, Il4i1, Mkx, Gm20422, Git2,
Trim45, Thsd1, Mrgprg, Barhl2, Lmo2, Esyt2, Ap3b2, Mapk4, Shc4, Wwtr1, Rps6ka5, Snapc4, Eif5a, Alkbh3, Mitd1, Guk1, Zfp446, Txnrd2, Chmp1a, Ly6m, Naa20, Knop1, Hck, Ccdc92b, Zfp825,
Zfp35, Zfp39, Rngtt, Isca1, Tfpt, Rpap2, Abtb2, Pbld1, Nr4a1, Rpl3, D630045J12Rik, Alpk3, Ece2, Ppp1r15b, Macir, Tia1, Epha7, Lrrc8a, Eml6, Spata6, Mrpl16, Uimc1, Celf6, 4930519G04Rik, Mt-Cyb,
Nrbf2, Dctn2, Afap1l2, Saxo6, Mtmr9, Pno1, Lrrn4cl, Timp4, Slc25a33, Lgr6, Mast1, Ift22, Tmem82, Frmd6, Stk4, Batf, Pfdn5, Pcdhb21, Mypop, Trbj2-1, Sass6, Utp18, Kif1c, Pigt, Cby1,
Spns2, Itk, Atp5mk, Cfap299, Atp6v1h, Ganab, Postn, En2, Cdc16, Timm10, Ifi203, Rbbp6, Gipc2, Arl6ip1, Abhd17a, Tent5c, Zfp661, Fundc1, Arpp19, Ephb6, Sort1, Slain2, Thap4, Pmepa1, Txnl4b,
Ednrb, Fam151b, Gsto1, Zfp658, Map7, Clec7a, Rassf3, Glra2, Jtb, Jade2, Mrps5, Csnk1e, Jmjd7, Arhgap1, Sppl2b, Dek, Ubl5, Ctu2, Tmem11, Coa7, Pdzrn4, Crym, Rad17, Irf9, Rnf185,
Rmnd5b, Ccdc88b, Ss18, Sapcd1, Asgr1, Slc25a14, Serp2, Ptpn4, Tm2d3, Pcdhgc3, Slc36a1, Lrrc42, Fbxo36, Bri3bp, Rcbtb2, Dtwd2, Hook2, Acbd3, Zfp809, Isy1, Ercc5, Dynlrb1, Mapkapk2, Hmg20a, Rps17,
Samd13, Zfp961, Cep76, Tpbg, Hgh1, Map2k7, Zfand3, Cab39, Suz12, Tmem150a, Snx21, Mtfr1l, Supt5, Hic2, Zbtb10, Elfn1, Gm3336, Scyl3, Zdhhc18, Mapk3, Gpi1, Plin5, Sirt3, Sema4f, Naf1,
Tgtp2, Ppm1d, Rps28, Scp2, Ripply1, Hsd3b7, Rras2, Fbxw17, Ercc6l2, Slc12a5, Gm2237, Rnf170, Abhd12, Cd53, Dapk1, Grn, Sipa1l1, Acvr1b, Mboat2, Rpgr, Nupr1, Csnk1d, Homer1, Mllt3, Srsf6,
Fbxo22, Ptbp2, Polb, Uvssa, Zfp14, Gxylt1, Itgb5, Coa3, Srsf10, Asf1a, Wfdc17, Mtnd4, Zcchc9, Xiap, Sp4, Mri1, Dhx15, Slc25a28, Fcho2, Ubxn8, Cdkn2aip, Zeb1, Ccdc15, Ccnt2, Cox8a,
Il1rn, Clock, Csk, Rbm10, Prkag3, Hdac5, Dglucy, Lpcat4, Ttc21a, Ormdl1, Cep164, Rnf181, Pkdcc, Serp1, Arhgap21, Fbxo27, Usp31, Relch, Vat1l, Clec2i, Tgoln1, Elp6, Fancm, Usp34, Spag4,
Dnai2, Nek1, Cdon, Ctsd, Pank3, Mpp2, Rad18, AW146154, Zscan21, Slc37a4, Pfdn6, Abhd6, Ss18l2, Ciapin1, Cry2, Ltbp2, Ipo13, Casp7, Slfn3, Tes, Sae1, Nf2, Tnrc6a, Triobp, Pusl1,
Nol12, Cwc15, Hhex, Pafah2, Trmt44, Dcst1, Eloc, Polrmt, Lias, Cenpn, R3hcc1, Luc7l3, 1810010H24Rik, Adss2, Knstrn, Mutyh, Prx, Fam53a, Lmo7, Ccdc158, Dmap1, Pierce2, Slc1a5, B9d2, Tiparp,
Dpp8, Fxyd7, Unc50, Il6, Gli3, Ddhd2, Rsrc1, Taf7, Scand1, Armcx6, Supv3l1, Dppa5a, Kcnmb4, Meaf6, Tmem121b, Mdc1, Tlr6, Cpsf6, Msx1, Rgs11, Yipf6, Gm37240, Jpt2, Slc60a2c, Pacrgl,
Herc6, D3Ertd751e, Flrt3, Rp9, Pdlim7, Edn1, Gm11175, Nckap1, Ufd1, Lrr1, Cd36, Ighv1-67, Kdm5b, Elmo2, Mak, Hnrnpul1, Armcx4, Tcea3, Pold2, Bmyc, Mplkip, Rnf215, Zfp174, Ang, Vac14,
Mcidas, Aida, Dynll2, Creb3, Zfp950, Mef2d, Swsap1, Pcmt1, Syncrip, Zfp534, Slc35f5, Adamts10, Cops8, Trim71, Dcun1d1, Fastk, Fitm2, Nectin2, Wdr90, Nit2, Chp1, Gtf2i, Brwd1, Rbl2, Gadd45g,
Snx15, Eapp, Fubp3, Pde7b, Lyn, Foxo3, Cops2, Ak3, Slc35a3, Cep57, Bccip, Cops5, Pon2, Trip11, Kcnh2, Mapk1, Tasor2, Gas1, Ccl8, Sgta, Rala, Ndufaf5, Nabp2, Cblb, Zfp712,
Morf4l1, Cul9, Zfp426, Anpep, Heg1, Tulp3, Nuak2, Ccndbp1, Mterf4, Gm5447, Arhgap17, Syngap1, Mus81, Timm44, Tsfm, Eif4h, Vwa2, Pigu, Tfip11, Mospd1, Rilpl1, Mrps15, Atg4c, Armh4, Snx17,
Tle6, Fnbp1, Amdhd2, Kctd5, Wdr81, Pde11a, Ddx11, Drosha, Atp5f1e, Lypla2, Socs2, 1700109H08Rik, Usp39, Ttc16, Ppih, Vangl2, Gstm4, Pithd1, Sfmbt2, 2310061I04Rik, Rnf2, Eid2, Dennd1b, Vcf1, Sox21,
Hamp, Kcnk13, Rps6ka2, Xylt2, Igkc, Gcdh, Hpf1, Ngdn, Yif1a, Atp8a1, Polr3gl, Sub1, Tpr, Atp6v1b2, Cdk18, Gan, Adprh, Fbxo38, Poln, Emilin1, Ccdc28a, Sms, Cdk16, Ptgs2, Septin7,
Pkp4, Zfp398, Sel1l3, Dcun1d3, Rpa1, Hdlbp, Ufsp1, Tmem80, C1qtnf12, Cep290, Mns1, Igsf9b, Rnf138, 4933424G06Rik, Tmem131l, Fam220a, Notum, Cep41, Ppp5c, Commd3, Praf2, Ptp4a2, Ccdc82, Neurod4, Arfip2,
Smad1, Pde3b, Trim17, Abcd4, Tmem218, Dock8, Gcgr, Bcat2, Filip1l, Adh5, Rbl1, Atxn7, Rfx3, Ccdc33, Adcy3, Vav1, Scube3, 4930507D05Rik, Med26, Cdk2ap2, Golga7, Rnf145, Igfbp2, Hipk2, Dtd2,
Gbp8, Xpo1, Aven, Rce1, Osbpl2, Cd83, Capza2, A930003A15Rik, Ndufaf2, Ttc34, Ank2, Gabarap, Baiap2l1, Crot, Trbc1, Ebf1, Magohb, Brf2, Lats1, Nsmce3, Hnf4a, Gca, Tcp11l1, Nmt2, Pick1,
Ppp1r12c, Ndufs7, Pex6, Tnfrsf1b, Tmem71, Trbj1-1, Med18, Tmem245, Sec24c, Stx18, Rad51c, Selenok, Ddx52, Stpg2, Zscan29, Wdr45, Rnf8, Ccdc110, Zfp994, Akr1b8, Septin2, Arhgef9, Ighmbp2, Trmt5, Vti1b,
Tmem63b, Trim40, Stk11, Cited4, Arhgef17, Gm28053, Derl3, Mogs, Tnfrsf19, Cdyl, Trp53rkb, Zfp354b, Epb41l4b, Gfpt1, Eif1ax, Emc2, Thy1, Ugcg, Sack1d, Rhbdl2, St8sia6, Rps6kl1, Mrps10, Rnf214, Strip2,
Nsun2, Tmem179b, Tardbp, Uchl1, Tial1, Xpnpep1, Rbm14, H4c1, Sytl1, Drc2, Idi1, Elapor2, Dpp10, Tomm40l, Mbnl2, Hsdl1, Mtrex, Akap9, Tsr2, Zfp764, Sh2d1b1, Fcmr, Enkd1, Dohh, Evi2a,
Cspg5, Arhgef4, Mtnd4l, Furin, Zfx, Mrps23, Osbpl5, Ccr7, Ctsz, Hoxc13, Dnaaf19, Mettl5, Piga, Asic3, Pold4, Anxa4, Acads, Eci1, Nek2, Clk2, Slc6a4, Sipa1l3, Afap1l1, Msh2, Nmnat1,
Brms1, Cenpu, Sdhb, Slc41a1, Rad1, BC106179, Niban1, Gm21974, Drc3, Hnrnpk, Tpd52, Wdr19, Tlr5, Foxred2, Zfp536, Bpi, Cnr1, Ganc, Cd247, Il17ra, Smim17, Larp4b, Tatdn1, Prmt3, Ak5,
Plcd3, Dedd2, Cd109, Ecsit, Samd14, Cbr3, Bphl, Ociad1, Rpp30, Shfl, Sdccag8, Nxt1, Cttnbp2, Mzt1, Gck, Ppif, Hpcal4, Fdft1, Cercam, Sfrp1, Lmtk3, Ppic, Hsbp1, Dync2i1, Gdi1,
Ldhd, Tgfbr1, Atp6v0a2, Cdhr18, Marchf9, Ube2d3, Tmem69, Glcci1, Pcdha11, Elp5, Ermp1, Ints12, Csnk2a1, Cyp4f16, Parvb, Tor4a, Cyth4, Vps72, Wdr6, Marveld1, Prr14l, Pdia3, Asmt, Zfp652, Eif5b,
Tube1, Insl6, Nox4, Tuba8, Tcf3, Cyth2, Brd3, Aspscr1, Bmpr1a, Ccdc88c, Ttc13, Mark2, Rps25, Irak1bp1, Nudt6, H3-3a, Trappc10, Mrpl14, Nhlrc3, Asl, Kif20b, Gls2, Tmem234, Msl3l2, Dlat,
Tmem47, Hmox1, Tet3, Crocc, Mphosph8, Eif2b3, Psg16, Slc30a4, Agtrap, Ttc23, Eif1b, Trbv1, Vamp2, Hydin, Tmem185a, Rangrf, Acp6, Retreg3, N4bp2, Chit1, Snrpa, Men1, Rack1, Kcnc2, Myorg,
Zfp747, Eif5, Iglj1, Raf1, Muc1, Apoh, Alg3, Pom121, Crtc1, Proser1, Wdr73, Rasl12, Ube2s, Gja4, Ddx1, Srsf1, Slc29a1, Mrpl33, Zfp597, Ccdc174, 2700049A03Rik, Csrnp2, Mafa, Lactb, Tmem79,
Kctd19, Syt3, Surf2, Dazap1, Dars1, Or11a4, Arfgef1, Pcmtd1, Cep83, Itm2b, Gmds, Cyld, Aicda, Cklf, Fam131a, Mageb16, Stx1a, Sim1, Sesn3, Pde4dip, Myo9a, Trim62, Spring1, Hsd17b2, Nuf2,
Plcxd1, Vipr2, Mrps18b, Arhgap8, Usf1, Nfatc2, Spats2l, Ndufab1, Hivep2, Sft2d1, Lypd6, Ddx4, Epop, Rap1gap, Itln1, Acadsb, Mcemp1, Brap, Sh2d3c, Hdac4, Plac8, Chst10, Dok3, Sema6a, Apold1,
Slbp, Pex5, Paxx, Mtdh, Sapcd2, Cdk20, Taf15, Cacng3, Fn1, Mavs, Ppox, Ilf2, Camsap2, Zkscan1, Fam124b, Hoxc10, Wbp11, Tmem106b, Zfp688, Timm22, Acsbg1, Ndufs3, Hoatz, Nars1, Clcn6,
Clcc1, Phf11, Soat1, Zfp276, Rinl, Hoxb7, Tmpo, C1galt1c1, Zfp11, Syn3, Sec11a, Cfap263, Tomm34, Eda, Sycp3, Farsa, Ms4a1, Dis3l, Trav6n-6, Chrm3, Arpc5l, Pank1, Mtss2, Psmc4, Stard7,
Irag1, Gsr, Atp1a1, Rad51ap1, Etfb, Med12, Adra1a, B230217C12Rik, Cd40, Il9r, Lmna, Mt1, Rrp1, Bdp1, Klhl22, Bclaf3, Arfgef3, Wdr74, Stk24, Stambp, Cep112, Sh3glb2, Glis3, Kif3b, Rhot2,
Igf2, Rai1, Galk2, Tmem33, Amotl1, Tefm, Dhx57, Polr2b, Slc35e1, Pdzrn3, Yipf1, Csmd2, Irgm2, Rgs19, Plekhm1, Sema7a, Hmgb2, Abca17, Xaf1, Dnah10, Atxn7l3, Psmb4, Asxl1, Nudt14, Hoxb6,
Sipa1, Zfp551, Patz1, Lsm14a, Nmral1, Shld2, Dmrt1, Tnks, Dennd1a, Usp6nl, Herc2, Ufc1, Lrrc41, Ccnb2, Tnk2, Stac2, C730034F03Rik, Obsl1, Anks3, Rab9, Rnf166, Zfp945, Dhcr24, Gtpbp2, Tln2,
Pfn4, Fbxo30, Copb2, Dgkg, Pkp2, Trim36, Plbd1, Cdyl2, Tmem108, Kiz, Armcx5, Tufm, Klc2, Tango6, 9430069I07Rik, Pde6d, Agrn, Mospd3, Actn1, Cox11, Ptpn5, Grm2, Stc2, Prelid3b, Lyrm1,
Kcns3, Rnaseh2b, Msl2, Rfc2, Ncoa5, Tmc6, Dpm1, Cog1, Ciao2a, Mak16, Dgcr2, Gm5464, Hps6, Cyp4f17, Zfp27, Ipo11, Taf7l, Pfpl, Arl16, Igkv5-43, Trappc9, Set, Rab3ip, Mlf1, Hibadh,
Lmbrd2, Slx9, Utp4, Ubxn10, Tssk3, Gm28557, Ttc8, Mmp28, Lcorl, Gm527, Tcn2, Nkx2-5, Zdhhc21, Alkbh7, Gdap2, Itih5, Med20, Mvb12a, Prim1, Prmt8, Cfap91, Ncbp2as2, Prss48, Zfpl1, Hes1,
Ercc3, Gm10203, Prkdc, Zfp142, Usp1, Wsb2, Map3k12, Pfkfb4, Snrpb, Lrmda, Atp6v1e1, Bcl3, Nicol1, Nktr, Stk39, Tmem145, Ggt5, Snapc2, Pcdh7, Pja2, Adcyap1r1, Paip2b, Ppp1r36dn, Zhx3, Uck2,
Lmln, Ccdc50, Cmpk2, Ndufaf4, Msmo1, Tnfsf9, Ccrl2, Fbxo46, Yjefn3, Cox14, Cdc73, Usp18, Sf3a2, Rnf207, Eif3m, Etv6, Elmo1, Zscan25, Gm20695, Asxl3, Dtymk, Eva1b, Arhgap22, Zswim8, Antkmt,
Steap1, Rapgef2, Agap1, Rpp25l, Scg3, Tnfsf13b, Ccin, Il16, Dzip1, Sh3tc1, Inha, Isg20, Spsb2, Klhl14, Insm1, Crls1, Nupr2, P4hb, Celsr1, Eif2s1, Tshz1, Tmppe, Rpl6, Fcho1, Xab2,
Elf1, Ap1g2, Rnf187, Adora2a, Mob1a, Zfp189, Smurf1, Ccbe1, Cnot8, Krt23, Stk36, Etaa1, Msi2, Aamp, Ccdc71l, Psmd3, Ppil2, Mafk, Mapre3, Ccl4, Cd81, Alg5, Prrt4, Ccno, Ndufv3,
Efna1, Mul1, P2ry2, Or52b4i, Fxn, Usp48, Foxa3, Arhgap44, Igf2r, Cacnb3, Klhl9, Ankrd2, Ftsj3, Nim1k, Bbs4, Trgv7, Slc26a6, Ucp2, Zfp989, Junb, Miga2, Abtb1, Ica1, Prokr1, Zfp451,
Opa3, Auh, Cacnb1, Dock10, Atg9b, Iars2, Zfand4, Speer1d, Mtrr, Psmb1, Wdr18, Rps9, Cdk14, Entr1, Calr, Ubox5, Fam219a, Cers4, Gnb1, Scfd2, Slc12a4, Tdrd5, Phldb3, Mbd2, Egln3,
Fus, Hectd2, Acin1, 5730596B20Rik, Pcdh8, Atg5, Arih1, Dnajb12, Aamdc, Adgre5, Syna, Dock11, Purg, Nek9, Faah, Dnal4, Qars1, Fnip1, Rab26, Osgepl1, Slc25a30, Fgf9, Plcxd2, Slc61a1, Rhbdf2,
Slc50a1, Xrcc3, Tyw3, Cebpa, Srpk2, Erlin1, Lemd3, Smc5, Lman2, Ntrk3, Stag1, Rab28, Igkv4-55, Gdf1, Wfdc2, Ppp1r35, Arl8b, Mrpl18, Ndufb9, Tor1aip1, Zdhhc2, Vipr1, Gabrg1, Ctdspl2, Ncoa4,
Rnps1, Areg, Pdzd8, Akt3, Lama5, Plbd2, H1f8, Fmo5, Unc13a, Zswim4, Hoxa1, Mroh7, Ndufs5, Lmntd1, Kiaa0100, Rlf, Eny2, Qrich1, 6430548M08Rik, Tatdn2, Itprip, Pcyt1a, Fbxo11, Tbc1d10a, Ripor2,
Ctsc, Insc, Atp6v0b, Gtf2ird2, Tmem97, Pacsin1, Nudt7, Lrrk1, Gm5113, Tubd1, Rwdd2b, L3hypdh, Zfp36l1, Atl3, 2210418O10Rik, Uba2, Prdx2, Nkapd1, E2f4, H1f10, Edem1, Tnfrsf23, Col15a1, Bltp3a, Dennd5b,
Cerk, Atp13a3, Klrb1c, Eif2ak2, Grin1, Hjurp, Serinc5, Hs1bp3, Bsdc1, Dhx33, Ier5l, Smarca4, Clip1, Serpina3g, Vps33a, Txndc9, Fndc8, Thsd7a, Ica1l, Ciita, Dcbld1, Crnkl1, Lyar, Prdm6, Tspan14,
Rbbp4, Gps1, Ctss, Fstl5, Os9, Htatip2, Decr1, Fbxl9, Shank1, Arhgef12, Hecw2, Rhoq, Mob4, Ero1b, Gpr158, Aaas, Zfp383, Ankrd13b, Lama4, Pphln1, Ipo4, Mettl13, Arhgef7, Npepl1, Wdr35,
Cd3g, Ahsa1, Malt1, Ca5b, Rbm20, Lin37, Psma4, Ccdc87, Mrpl15, Capn1, Fez2, Clec12b, Add1, Reep5, Zfp120, Slc22a23, Gtf2a1l, Cpt1c, Rab5c, Pced1b, Zfp263, Alyref2, Ambra1, Copg2, Mylip,
Gsx1, Nhlrc1, Fbxo2, Hspa4l, Pdlim2, Rabggta, Tfam, Ell2, Epb41l4a, Ift27, Bloc1s3, Mettl27, Top2b, Faap100, Pop4, Mrpl54, Gna13, Tdrd9, Exoc3l, Mov10, Samm50, Hoxa7, Gtf2h3, Tmed1, Ksr2,
Nudt16l2, Akr1a1, Rnf157, Sec61g, Cr1l, Slc18b1, Mbtd1, L3mbtl1, Rbbp9, Cox7a2, Cwf19l1, Eed, Ribc2, Alox12e, Klf8, Phlda3, Tubb4b, Brf1, Vwc2l, Smim10l1, Mpp7, Fam204a, Heatr1, Nrep, Zfp65,
Catspere2, Pgm3, Slc2a6, Btbd2, Tmie, Ly9, Kmo, Chmp4c, Ramac, Vps9d1, Osbpl7, Doc2a, Ddx39b, Pnma8b, Gnl3l, Arhgef18, Picalm, Mosmo, Rpusd3, Fgf10, Vps16, Cast, Stk17b, Cacybp, Myo7a,
Asgr2, Scpep1, Slc60a1, S100a1, Bola3, Igkv8-19, Hes6, Micu1, Gm16223, Ube2l3, Slc9a8, Cdh10, Hus1, Nek6, Ccdc116, Cacna1g, Larp1, Hnrnph3, Casp8, Tcl1, Polr2e, Pym1, Ipo9, Pgk1, Mt2,
Atg4a, Fam120a, Cspp1, Ifi35, Smim5, Adi1, Tal2, Rpl31, Tle2, Zfand1, Vrk1, Lgalsl, Pabpn1, Nelfa, Gpank1, Pmm2, Fez1, Acvr2b, Enthd1, Dera, Csrp2, Lyzl4, Pwwp2b, Ccr6, Hace1,
Gbp6, Pdpk1, Nup58, Smarcd3, Vwa8, Vps37c, H2-Q4, Mta3, Hspbap1, Elovl2, Tesmin, Dock7, Slc30a9, Efcab7, Uba3, Pigyl, Ddx41, Ccdc136, Adamts7, St3gal4, Bmf, Khdrbs3, Snx19, Abca6, Hscb,
Dop1a, Brca1, Ubash3b, Tanc2, Mepce, Rps5, Cdk10, Fgf7, Eif1a, Cenpi, Snx1, Slc9a4, Pbk, Per3, Il18rap, H2bc9, Ido2, Pitx2, Pnma1, Slc15a3, Rmi2, Mpz, Jazf1, Pdap1, Ipcef1,
Gpr155, Nnat, Trim21, Fblim1, Endov, Pdp2, Arsg, Ptprf, Trgv2, Zfp963, Hdac6, Cfap298, Szt2, Cdh2, Gscdt, Plcg1, Synj2, Susd4, Prdm15, Emc7, Mettl9, Pkmyt1, Zfp821, Cers2, Myh7b,
Mast3, Fam114a2, Chfr, Plekhg3, Oit3, Fam216a, Dvl3, Arhgef11, Serpinf1, Zfp518b, Ldlrad3, Tle5, Mthfd2l, Elovl4, Phtf1, Itga1, 1600014C23Rik, Paxip1, Ggh, Zbtb37, Trp53inp1, Hsd11b2, Rasgef1b, Socs7, Mlf2,
Snip1, Phospho2, Bcl7c, Nxf1, Oacyl, Gm17535, Pou3f3, Ankrd28, Aox4, Ptpn13, Mrps24, Ropn1l, Phkb, Frmd4b, Dusp6, Ube2j1, Tfr2, Dcaf15, Sf3a3, Cd47, Tm2d1, Epc1, Khsrp, Wnt5b, Mkln1,
Or52n4, Zhx2, Hipk3, Bach2, Tmem102, Gas2, Mdh1, Pbx4, Ralgapb, Mynn, Apip, Sertad3, Ttll9, Sh3bp5, Prdm11, Abitram, Trib3, Gstt1, St6galnac2, Gm3604, Blk, Trio, Ccna2, Npy1r, Tnfsf8,
Ggn, Lpcat3, Epo, Camk2g, Fam241a, Ppl, Rft1, Pif1, Ap1m1, Zfp507, Pml, Pls1, Vcam1, Actn4, Lbhd1, Gm28434, Aph1a, Lrrc47, Clec4a3, Cntrl, Zfp319, Arhgef39, Scml4, Phf14, Hprt1,
Mcm8, Rpl14, Epha1, Rnf144a, Pagr1b, Fam76a, Ccnj, Zfp942, Cx3cl1, Naa25, Mb21d2, Kcnk10, Hs2st1, Nsmce4a, Ncf4, Tmem170, Dhx8, Wiz, Actr3b, Zranb1, Dapp1, Tyms, Slc16a10, Tph2, Nosip,
Cnot6, Slc9a6, Celf4, Pfdn2, Atp6ap2, Galnt11, Pknox2, Acer3, Acsl3, Scube1, Mmgt1, Fancf, Or10aa1, Rgs3, Casp4, Kctd6, Kat14, Grhpr, Pcdhga4, Ehhadh, Supt3, Lamc1, Ptcd3, Snn, Rccd1,
Mon2, Iqgap3, Stom, Erbin, Slc68a2, Igsf9, Fntb, Cnbd2, Cnih3, Arfgap2, Wscd1, Capn2, Sbk1, Slc10a7, Micall1, Fcrl1, Srr, Pik3r6, Spta1, Fth1, Fmr1, Dnaja3, Mphosph10, Armc2, Atxn1l,
Sac3d1, Myh9, Acvr1c, Utp20, Plekha7, Cox5a, Rgl2, Sfr1, Med11, Prnd, Pdk2, Arl5a, Pip4k2c, Nell1, Zfp275, Add3, Krtap31-3, Gm10964, Sh2d5, Whr1, Gemin2, B4galt5, Taf1, Gtf2f1, Eif3h,
Rev3l, Foxj2, Naa40, Ccdc85a, Bub1b, Ovca2, Kyat1, Dcaf13, Stxbp4, Zfp568, Crhr1, Sdk1, Syde2, Stard4, Miip, Cpa2, Alkbh8, Ttc14, Slc35f3, Fank1, Ppan, Leprotl1, Fgd3, Golph3, Zfas1,
Zdhhc19, Dnajb5, Pcnt, Mkrn3, Oaf, Ttc39b, Brinp2, Ppp2r5e, Dnajc28, Prkcq, Arid5a, Htr5a, Il7r, Xpo5, Prdm9, Mcm6, Tgfb1, Ube2a, Tnfaip6, Srrd, Gatad2b, Trmo, Cpe, Rhbdd3, Peli1,
Egfl7, Psenen, Clcn2, Tubg2, Crb1, Mocos, Zfp940, Htr1d, Dusp12, Exosc7, Hexim1, B230307C23Rik, Morf4l2, Adk, Rph3a, Tpra1, Phlda1, Kcnab2, Ms4a4c, Gnao1, Metap1d, Uspl1, Spice1, Xkr6, C2cd2,
Niban3, Dapk2, Pcgf3, Chchd7, Pms1, Sgsh, Klc3, Klf10, Map4, Rhno1, Dynll1
